Organism: Homo sapiens
Source: Enrichr library DepMap WG CRISPR Screens Sanger CellLines 2019
Set type: genes whose CRISPR knockout reduces the fitness of a cancer cell line
Resource: https://depmap.org/

Genes (387):
GTF3C4, POT1, VARS2, RBM33, NUMA1, MRGBP, STIL, MRPL41, FOXA1, PNISR, TAF8, GOSR1, ATMIN, KRTAP4-4, OLA1, DNAAF10, RNF103-CHMP3, SRPRB, ATP5PD, RNF168, CSTF1, KRTAP10-9, KRTAP19-6, SLF1, CACNB1,
INTS5, ARL1, DRD5, RNF4, SRSF6, CATSPERT, HGS, CRLS1, EXOC2, CDRT15L2, APC, TIMM17A, NFE2L3, TMEM242, COP1, SOD2, DHX40, MED8, NSMCE2, MPHOSPH8, BTAF1, PSPC1, EIF3H, MRPL17, OIP5,
ZNHIT6, EHMT2, MRPS18A, MANF, VPS37A, ASCC3, LCE5A, YWHAZ, UTP3, BCS1L, XRCC3, DEFB103A, HTRA2, CCDC174, SHC1, MNAT1, NSMCE1, GTF2H4, PRDM10, NAA25, DIS3, MCTS1, TAMM41, CENPH, BNIP3,
SVBP, NRDC, RPL10, YY1, SCAP, MCL1, IMPDH2, DIDO1, WDR7, TPRKB, MOCS3, UTP23, DNLZ, EEF1G, HSPD1, ELP2, SPRR1B, AMBRA1, MTHFD1, RNF212B, IMMT, POLR1E, TWF1, MFSD8, RNASEK,
TBP, ODF1, CD2BP2, TMEM167A, SSBP1, RANBP1, RBM18, EAPP, NELFA, ATP5PF, ATF5, MRPL23, PAIP1, TAAR1, ZNF528, SSX3, TSEN2, NXF2, TAF2, NOTCH2NLA, KANSL1, ITPK1, MRPL43, MRPL35, NDUFA9,
PPIL1, MTRF1, RBM48, ELP5, BPTF, PAF1, ATP5PO, KIAA1143, SFSWAP, OSBP, MRPL18, ARL5B, RPN2, HUWE1, QRSL1, PRAMEF2, IER3IP1, ASH2L, SLC25A33, MRPL47, SKA3, HAPSTR1, RNF8, MRPL58, TRPM7,
SUGT1, DEFB128, TOMM20, ATP5F1C, CTU1, HSP90B1, ARF1, SREBF1, TYMS, ZNF574, GTF2H2, URM1, PPP1CA, FXN, ACOT4, NRBF2, DPPA3, GTF2IRD2, EIF4G1, GYPE, MIS18A, NOSIP, TAPT1, PIK3CA, PPAN-P2RY11,
PTBP1, HMGB3, MRPL10, MIX23, ASF1A, TCERG1, DMRTC1, NFATC2IP, METAP1, DPY30, EIF2B1, NFYB, MIEN1, SNRNP48, SNAP23, POLR1G, PPP2CA, PPAT, NOP53, WDR74, SEL1L, SASS6, DOHH, GOT2, CMTR1,
GTF3C5, STXBP3, ATP5MGL, SNAPIN, NKAPD1, HNRNPM, GTF2H3, RTCB, ACO2, DDX28, SINHCAF, TAF1D, MRPS34, CDK4, TAFAZZIN, FAM168A, MOB4, GFPT1, RTEL1, BRCA2, ISY1-RAB43, EXOC1, ANAPC13, ORC3, DROSHA,
HBS1L, MAGOHB, PLA2G10, PIK3R4, LSM10, YIPF5, USP36, LAGE3, ZNF569, CXXC1, ALG13, NUFIP2, ARHGAP11A, CCAR1, UQCRB, AGR3, GSTCD, MED25, PSG2, BRAP, ERBB2, VPS53, ZMAT5, ARID2, KDELR2,
PTP4A1, TELO2, RBSN, NMT1, DNMT1, RFC1, GFM1, RPN1, TIPRL, TMEM132E-DT, RAB10, CCDC144A, PFAS, IDI1, POLRMT, AP1G1, IREB2, SNRPC, CSTF2, INTS10, TUFM, MRPL57, SHQ1, CCDC12, NAA30,
XRN1, SDHB, ING3, TMEM258, EXOC5, NDUFB10, CENATAC, MRPL45, DNAJC11, ELP6, YTHDF2, GFER, CCDC86, BSPH1, PITRM1, FANCD2, VMA21, MRPL55, SUMO2, GSK3B, CMC1, UPK3BL1, MED29, EIF4G2, UBE2S,
MIS18BP1, ACLY, SCYL1, USP7, MRPS22, NSMCE3, MBTD1, BUD13, PIK3C3, RICTOR, C1D, CLPB, AMD1, NSMCE4A, KCNK9, SART1, BARD1, TBCC, H2AB1, AGAP6, HSCB, RAB1A, PSMD8, KIF14, BTBD3,
COQ4, FAM204A, METTL17, CDCA5, GNB1L, HYOU1, FAAP24, PIH1D1, PPP1R15B, POLR2M, CD46, FPGS, HOXD13, SUPT7L, THG1L, DNAJC9, POLR1D, UBA3, ATP5PB, RRP36, CD3D, CHORDC1, ZNF593, PSG6, LRRC37A3,
PELO, DEFB105B, RBM28, PTMS, NAA38, RPRD1B, DDA1, GET3, ZNHIT1, NOL11, DHPS, CNOT1, EAF1, MRPL38, NAMPT, NAA35, SRP14, RFK, DDX55, SPIN2A, STX4, SEC16A, OSTC, TSLIG3B, POTED,
PARL, PSG11, BORA, CLUH, UQCRQ, MED26, DDX11, DNAJC19, ACSL5, SDHD, TTC19, SUPT3H

Set: TE4
